Organism: Drosophila melanogaster
Source: FlyEnrichr library GO Biological Process GeneRIF
Set type: genes linked to the term through PubMed papers that mention both

Genes (18):
Tsp2A kn ICA69 Egfr Strip cno obst-A hpo Atf3 Rap1 serp Rab2 mesh wash Ssk Lam crb ct

Set: regulation of plasma membrane organization (GO:1903729)
